CYB5R3 (Homo sapiens): relations recorded in curated interaction databases

CYB5R3 interacts with ACE2 (BioGRID) [PMID 34709727]; ACOT9 (BioGRID) [PMID 31536960]; ACTB (BioGRID) [PMID 31536960]; ACTL6A (IntAct/BioGRID) [PMID 26186194, 28514442]; ADAM33 (BioGRID) [PMID 32296183]; ADIPOR2 (BioGRID) [PMID 35993436]; AGPS (BioGRID) [PMID 31536960]; AGTRAP (IntAct/BioGRID) [PMID 32296183]; AIG1 (IntAct/BioGRID) [PMID 32296183]; AK3 (BioGRID) [PMID 31536960]; AKAP1 (BioGRID) [PMID 34079125]; ALG8 (IntAct/BioGRID) [PMID 32296183]; AMTN (IntAct/BioGRID) [PMID 28514442]; ANLN (BioGRID) [PMID 31586073]; ANPEP (BioGRID) [PMID 34709727]; APOB (BioGRID) [PMID 33961781]; APOE (BioGRID) [PMID 31536960]; AQP6 (IntAct/BioGRID) [PMID 32296183]; ARL6IP5 (BioGRID) [PMID 31536960]; ARL8B (BioGRID) [PMID 31536960]; ASGR1 (IntAct/BioGRID) [PMID 32296183]; ATF2 (BIND) [PMID 15546613]; ATP2A1 (BioGRID) [PMID 34079125]; ATP2A2 (BioGRID) [PMID 35271311]; ATP5F1A (BioGRID) [PMID 31536960].
CYB5R3 interacts with ATP5F1B (BioGRID) [PMID 31536960]; ATP5F1C (BioGRID) [PMID 31536960]; ATP5MG (BioGRID) [PMID 31536960]; ATP5MK (BioGRID) [PMID 31536960]; ATP5PB (BioGRID) [PMID 26344197]; ATP5PO (BioGRID) [PMID 31536960]; ATP6AP1 (BioGRID) [PMID 31536960]; ATP6V0C (BioGRID) [PMID 33961781]; ATP6V0D1 (BioGRID) [PMID 31536960]; ATP6V1B2 (BioGRID) [PMID 31536960]; BAG1 (BioGRID) [PMID 34428256]; BCL2L13 (BioGRID) [PMID 31536960]; BIRC3 (BioGRID) [PMID 30948266]; BNIP2 (IntAct/BioGRID) [PMID 32296183]; BPNT2 (BioGRID) [PMID 31536960]; BST2 (BioGRID) [PMID 31536960]; C15orf48 (BioGRID) [PMID 27499296]; C22orf42 (BioGRID) [PMID 33961781]; CANX (IntAct/BioGRID) [PMID 30021884, 35271311]; CAV1 (BioGRID) [PMID 33961781]; CD274 (BioGRID) [PMID 32941674]; CD44 (BioGRID) [PMID 31536960]; CD81 (IntAct) [PMID 32900848]; CDIPT (IntAct/BioGRID) [PMID 32296183]; CDK2 (BioGRID) [PMID 21319273].
CYB5R3 interacts with CDK7 (BioGRID) [PMID 36042349]; CENPM (BioGRID) [PMID 33961781]; CEP170 (IntAct/BioGRID) [PMID 30021884]; CEP290 (IntAct/BioGRID) [PMID 26638075]; CERS4 (IntAct/BioGRID) [PMID 32296183]; CFTR (IntAct) [PMID 36012204]; CHCHD10 (BioGRID) [PMID 27499296]; CHEK1 (BIND) [PMID 15735702]; CHMP4B (BioGRID) [PMID 31586073]; CHMP4C (BioGRID) [PMID 31586073]; CLEC4D (BioGRID) [PMID 34709727]; CNIH1 (IntAct/BioGRID) [PMID 32296183]; CNTRL (IntAct/BioGRID) [PMID 26638075]; COA4 (BioGRID) [PMID 31536960]; COL8A2 (BioGRID) [PMID 32296183]; COPA (BioGRID) [PMID 35271311]; COQ8A (IntAct/BioGRID) [PMID 32707033]; COQ9 (BioGRID) [PMID 27499296]; COX17 (BioGRID) [PMID 31536960]; COX6B1 (BioGRID) [PMID 31536960]; COX7A2L (BioGRID) [PMID 31536960]; CPVL (IntAct/BioGRID) [PMID 26186194, 28514442, 33961781]; CSGALNACT2 (IntAct/BioGRID) [PMID 32296183]; CTBP1 (IntAct) [PMID 31041561]; CYB5A (HPRD) [PMID 2123873].
CYB5R3 interacts with CYB5B (BioGRID) [PMID 26344197]; CYB5R1 (BioGRID) [PMID 31536960]; CYCS (HPRD) [PMID 4403130]; CYP1A1 (BioGRID) [PMID 26186194]; DDOST (BioGRID) [PMID 31536960]; DENND4A (BIND) [PMID 14980218]; DERL1 (BioGRID) [PMID 34079125]; DHCR7 (BioGRID) [PMID 31536960]; DNAJC12 (BioGRID) [PMID 33961781]; E2F1 (BIND) [PMID 11799066, 11799067]; E2F4 (BIND/BioGRID) [PMID 11799066, 11799067, 15525513, 15782160, 35253629]; EDIL3 (BioGRID) [PMID 31536960]; ELOVL4 (IntAct/BioGRID) [PMID 32296183]; EMC1 (BioGRID) [PMID 27342126]; ENO1 (BioGRID) [PMID 22658674]; ERP29 (BioGRID) [PMID 31536960]; ESR1 (BIND) [PMID 16009131]; EZH2 (BioGRID) [PMID 36517590]; FAF1 (BioGRID) [PMID 28443643]; FAM136A (BioGRID) [PMID 27499296]; FAM210B (IntAct/BioGRID) [PMID 32296183]; FAM3C (IntAct/BioGRID) [PMID 32296183]; FAXDC2 (IntAct/BioGRID) [PMID 32296183]; FOXA1 (BIND) [PMID 16009131]; FUNDC2 (IntAct/BioGRID) [PMID 32296183, 33961781].
CYB5R3 interacts with FXYD3 (IntAct/BioGRID) [PMID 32296183]; GALNT2 (BioGRID) [PMID 31536960]; GAST (IntAct/BioGRID) [PMID 32296183]; GATA4 (BioGRID) [PMID 35182466]; GML (IntAct/BioGRID) [PMID 28514442]; GNAI2 (BioGRID) [PMID 31536960]; GNB1 (BioGRID) [PMID 31536960]; GNB2 (BioGRID) [PMID 31536960]; GNB4 (BioGRID) [PMID 31536960]; GNG5 (BioGRID) [PMID 31536960]; GOT1 (BioGRID) [PMID 33961781]; GPR152 (IntAct/BioGRID) [PMID 32296183]; GRM2 (IntAct/BioGRID) [PMID 32296183]; GSX1 (BioGRID) [PMID 33961781]; H3-4 (BIND) [PMID 15680324]; HADHA (BioGRID) [PMID 31536960]; HADHB (BioGRID) [PMID 31536960]; HBA1 (IntAct/DIP) [PMID 23123858]; HBA2 (IntAct/DIP) [PMID 23123858]; HBG2 (HPRD) [PMID 4403130]; HCCS (BioGRID) [PMID 31536960]; HDDC3 (BioGRID) [PMID 33961781]; HEATR6 (BIND) [PMID 16009131]; HLA-A (BioGRID) [PMID 31536960]; HLA-B (BioGRID) [PMID 31536960].
CYB5R3 interacts with HMGCL (BioGRID) [PMID 31536960]; HOXB5 (BioGRID) [PMID 26186194]; HSCB (IntAct/BioGRID) [PMID 28380382]; HSD17B11 (BioGRID) [PMID 34079125]; HSD17B13 (IntAct/BioGRID) [PMID 32296183]; HSD3B7 (BioGRID) [PMID 34079125]; HSPA1L (BioGRID) [PMID 22939629]; HSPA5 (BioGRID) [PMID 31536960]; HSPA8 (IntAct/BioGRID) [PMID 28514442, 32687490]; HSPA9 (BioGRID) [PMID 31536960]; ICAM1 (BioGRID) [PMID 31536960]; ISG15 (BioGRID) [PMID 31536960]; ITGB5 (BioGRID) [PMID 31536960]; JUN (BIND) [PMID 15546613]; KIF14 (BioGRID) [PMID 31586073]; KLF16 (IntAct/BioGRID) [PMID 35140242]; LAPTM5 (IntAct/BioGRID) [PMID 32296183]; LDAF1 (BioGRID) [PMID 33961781]; LETM1 (BioGRID) [PMID 31536960]; LGALS9 (BioGRID) [PMID 31995728]; LRCH4 (IntAct/BioGRID) [PMID 32296183]; LRRC59 (BioGRID) [PMID 31536960]; LRRK2 (IntAct) [PMID 31046837]; MAPT (IntAct) [PMID 35063084]; MARCKS (BioGRID) [PMID 34079125].
CYB5R3 interacts with MFGE8 (BioGRID) [PMID 31536960]; MFSD6 (IntAct/BioGRID) [PMID 32296183]; MGST1 (BioGRID) [PMID 31536960]; MGST3 (BioGRID) [PMID 31536960]; MLEC (BioGRID) [PMID 31536960]; MME (BioGRID) [PMID 31536960]; MMGT1 (BioGRID) [PMID 31536960]; MOGS (BioGRID) [PMID 31536960]; MOV10 (BioGRID) [PMID 22658674]; MRPS11 (IntAct/BioGRID) [PMID 28514442]; MSRB2 (BioGRID) [PMID 31536960]; MTCH1 (BioGRID) [PMID 32877691]; NAA40 (BioGRID) [PMID 33916271]; NCAPD3 (IntAct) [PMID 29028794]; NCAPG (IntAct/BioGRID) [PMID 30021884]; NDN (IntAct/BioGRID) [PMID 32529326]; NDUFA3 (BioGRID) [PMID 31536960]; NDUFA4 (BioGRID) [PMID 27499296]; NDUFA8 (BioGRID) [PMID 31536960]; NDUFS3 (BioGRID) [PMID 27499296]; NINJ1 (IntAct/BioGRID) [PMID 32296183]; NIPSNAP1 (BioGRID) [PMID 31536960]; NPC1 (BioGRID) [PMID 33144569]; NRM (IntAct/BioGRID) [PMID 32296183]; NSDHL (BioGRID) [PMID 31536960].
CYB5R3 interacts with NSG1 (IntAct/BioGRID) [PMID 32296183]; NXF1 (BioGRID) [PMID 22658674]; NXPE3 (IntAct/BioGRID) [PMID 32296183]; OCIAD1 (BioGRID) [PMID 27499296]; OCIAD2 (BioGRID) [PMID 31536960]; OGDH (BioGRID) [PMID 31536960]; ORMDL2 (IntAct/BioGRID) [PMID 32296183]; OTULIN (BioGRID) [PMID 36398858]; PAF1 (IntAct/BioGRID) [PMID 24981860]; PALM (BioGRID) [PMID 31536960]; PCNA (IntAct) [PMID 26030842]; PCYOX1 (BioGRID) [PMID 31536960]; PDHA1 (IntAct/BioGRID) [PMID 29128334, 31536960]; PEBP1 (BioGRID) [PMID 31536960]; PER2 (BioGRID) [PMID 35122331]; PGRMC2 (BioGRID) [PMID 31536960]; PHB1 (BioGRID) [PMID 31536960]; PHB2 (BioGRID) [PMID 31536960]; PLK1 (BIND) [PMID 15766665]; PLOD1 (BioGRID) [PMID 31536960]; PNLIPRP1 (IntAct/BioGRID) [PMID 32296183]; POLR2A (BIND) [PMID 15899964, 16009131]; POR (BioGRID) [PMID 31536960]; POTEKP (BioGRID) [PMID 31536960]; PRDX3 (BioGRID) [PMID 31536960].
CYB5R3 interacts with PREB (BioGRID) [PMID 31536960]; PRKAB1 (IntAct) [PMID 17353931]; PRKCZ (IntAct/BioGRID) [PMID 32707033]; PRKN (BioGRID) [PMID 23503661, 35256949]; PRNP (IntAct/BioGRID) [PMID 29791485]; PTGES2 (BioGRID) [PMID 31536960]; RAB11A (BioGRID) [PMID 31536960]; RAB1A (BioGRID) [PMID 31536960]; RAB21 (BioGRID) [PMID 31536960]; RAB2A (BioGRID) [PMID 31536960]; RAB5C (BioGRID) [PMID 31536960, 34079125]; RAB5IF (BioGRID) [PMID 31536960]; RAB6A (BioGRID) [PMID 31536960]; RAB7A (BioGRID) [PMID 31536960]; RAC1 (BioGRID) [PMID 31536960]; RAC2 (BioGRID) [PMID 31871319]; RAF1 (BioGRID) [PMID 36244648]; RALA (BioGRID) [PMID 31536960]; RBL2 (BIND) [PMID 15525513]; RECQL4 (BioGRID) [PMID 29229926]; REEP4 (IntAct/BioGRID) [PMID 32296183]; REEP5 (BioGRID) [PMID 33961781]; REEP6 (BioGRID) [PMID 33961781]; RELA (BIND) [PMID 14527995]; RHBDD1 (BioGRID) [PMID 31177093].
CYB5R3 interacts with RIN3 (IntAct/BioGRID) [PMID 32552912]; RIPK4 (IntAct/BioGRID) [PMID 32707033]; RNF26 (BioGRID) [PMID 26186194]; RNF4 (BioGRID) [PMID 29180619]; RNFT1 (BioGRID) [PMID 32614325]; RPL35A (BioGRID) [PMID 33961781]; RPN1 (BioGRID) [PMID 31536960, 34079125]; RPN2 (BioGRID) [PMID 31536960, 34079125, 35271311]; RPS7 (BioGRID) [PMID 22939629]; RTN1 (IntAct/BioGRID) [PMID 28514442, 33961781]; RTN4 (IntAct/BioGRID) [PMID 26186194, 28514442, 31536960, 33961781, 35271311]; SACM1L (BioGRID) [PMID 35271311]; SAR1B (BioGRID) [PMID 35844135]; SCCPDH (BioGRID) [PMID 31536960]; SCLT1 (IntAct/BioGRID) [PMID 26638075]; SDHA (IntAct/BioGRID) [PMID 22939629, 29128334]; SEC11C (BioGRID) [PMID 31536960]; SEC22B (BioGRID) [PMID 31536960]; SEC61B (BioGRID) [PMID 34079125]; SFXN1 (BioGRID) [PMID 31536960]; SGPL1 (BioGRID) [PMID 35271311]; SLC10A1 (IntAct/BioGRID) [PMID 32296183]; SLC10A6 (IntAct/BioGRID) [PMID 32296183]; SLC13A3 (IntAct/BioGRID) [PMID 32296183]; SLC1A5 (BioGRID) [PMID 22939629].
CYB5R3 interacts with SLC22A2 (BioGRID) [PMID 31318583]; SLC25A20 (BioGRID) [PMID 31536960]; SLC25A3 (BioGRID) [PMID 31536960]; SLC35A4 (IntAct/BioGRID) [PMID 32296183]; SLC35B2 (IntAct/BioGRID) [PMID 32296183]; SLC37A3 (IntAct/BioGRID) [PMID 28514442]; SLC38A7 (IntAct/BioGRID) [PMID 32296183]; SLC3A2 (BioGRID) [PMID 31536960]; SNRNP27 (IntAct/BioGRID) [PMID 28514442, 33961781]; SP1 (BIND) [PMID 14980218]; SPCS1 (BioGRID) [PMID 31536960]; SPCS3 (BioGRID) [PMID 35271311]; SPP1 (BioGRID) [PMID 22779921]; SSR4 (BioGRID) [PMID 31536960]; STAT3 (IntAct) [PMID 34591642]; STIL (IntAct/BioGRID) [PMID 26638075]; STOM (IntAct/BioGRID) [PMID 32296183, 33961781]; STOML2 (BioGRID) [PMID 31536960]; SYT6 (BioGRID) [PMID 33961781]; TAF1 (BIND) [PMID 15899964]; TCTN2 (IntAct/BioGRID) [PMID 26638075]; TCTN3 (IntAct/BioGRID) [PMID 26638075]; TENT5C (BioGRID) [PMID 32963011]; TEX101 (IntAct/BioGRID) [PMID 30097533]; TGOLN2 (BioGRID) [PMID 35696571].
CYB5R3 interacts with THUMPD2 (BioGRID) [PMID 31536960]; TKT (BioGRID) [PMID 31536960]; TMED10 (BioGRID) [PMID 31536960, 35271311]; TMED2 (BioGRID) [PMID 31536960]; TMED9 (BioGRID) [PMID 31536960]; TMEM109 (BioGRID) [PMID 31536960]; TMEM115 (IntAct/BioGRID) [PMID 32296183]; TMEM14B (IntAct/BioGRID) [PMID 32296183]; TMEM14C (IntAct/BioGRID) [PMID 32296183]; TMEM17 (IntAct/BioGRID) [PMID 26638075]; TMEM201 (IntAct/BioGRID) [PMID 32296183]; TMEM31 (BioGRID) [PMID 32296183]; TMEM41B (BioGRID) [PMID 30352685]; TMEM51 (IntAct/BioGRID) [PMID 32296183]; TMEM60 (IntAct/BioGRID) [PMID 32296183]; TMEM79 (IntAct/BioGRID) [PMID 32296183]; TMT1A (BioGRID) [PMID 34079125]; TNF (IntAct/BioGRID) [PMID 32296183]; TNFRSF10C (IntAct/BioGRID) [PMID 32296183]; TOMM20 (BioGRID) [PMID 35271311]; TOMM22 (BioGRID) [PMID 35271311]; TOMM40 (BioGRID) [PMID 35271311]; TOMM6 (BioGRID) [PMID 31536960]; TP53 (BIND) [PMID 14980218]; TRIAP1 (BioGRID) [PMID 31536960].
CYB5R3 interacts with TRIM23 (BioGRID) [PMID 35844135]; TRIM67 (BioGRID) [PMID 36215168]; TSPAN11 (IntAct/BioGRID) [PMID 28514442, 33961781]; TSPAN5 (BioGRID) [PMID 26186194]; TXNDC12 (BioGRID) [PMID 31536960]; UBC (BioGRID) [PMID 16196087]; UBIAD1 (IntAct/BioGRID) [PMID 32296183]; UGT2B7 (IntAct) [PMID 24366439]; UQCRC1 (BioGRID) [PMID 31536960]; UQCRC2 (BioGRID) [PMID 31536960]; USP47 (IntAct/BioGRID) [PMID 28514442]; VAMP1 (IntAct/BioGRID) [PMID 32296183]; VAMP4 (IntAct/BioGRID) [PMID 32296183]; VAMP5 (IntAct/BioGRID) [PMID 32296183]; VAPA (BioGRID) [PMID 31536960, 35271311]; VDAC1 (BioGRID) [PMID 31536960, 35271311]; VDAC2 (BioGRID) [PMID 31536960, 35271311]; VDAC3 (BioGRID) [PMID 31536960]; VIRMA (BioGRID) [PMID 29507755]; VMP1 (IntAct/BioGRID) [PMID 32296183]; VPS13A (BioGRID) [PMID 33961781]; VPS13C (BioGRID) [PMID 33961781]; WFDC2 (IntAct/BioGRID) [PMID 32296183]; WIF1 (BioGRID) [PMID 33961781]; YIPF5 (BioGRID) [PMID 35271311].
CYB5R3 interacts with ZDHHC15 (IntAct/BioGRID) [PMID 32296183]; ZMPSTE24 (BioGRID) [PMID 31536960]; ZNF598 (BioGRID) [PMID 28685749]; ZRANB1 (BioGRID) [PMID 35944360].